Gene list: ZNF792 human tf ARCHS4 coexpression
Species: Homo sapiens
Database: Enrichr library ARCHS4 TFs Coexp
Set type: genes whose expression correlates most with the named gene across public RNA-seq samples
Resource: http://amp.pharm.mssm.edu/archs4

Genes (299):
WRNIP1, ESAM, WIPF1, NECAP2, FAM30B, RAB8A, NBR1, JRK, LYL1, PIK3CD, CNST, CCDC178, TRAPPC10, CTD-3105H18.4, RP11-1198D22.1, RSU1P1, MAP3K7CL, DENND1C, AVPR1B, RP11-815J4.7, LCP2, CRYGD, CTD-2207O23.3, TRPC2, RPS10P16,
PBXIP1, ATP2A3, ZBED4, ITGA2B, PYCR2, RP11-1180F24.1, DENND2D, CLEC1B, PEX10, GRAP2, MSN, UNC13D, LTC4S, FAM117A, SELL, ATP6V0A2, IFT88, YPEL5, CD34, RAB37, CYTH1, INPP5D, ESYT1, ZNF502, GP9,
RPL30P5, HPS1, SKAP1, STAT5A, SOS1, RP11-5P18.1, RGS18, SKAP2, CH17-53B9.2, VTI1BP2, SRSF8, ZNF592, GP1BA, ITK, PPM1F, ZNF440, BIN2P2, DOCK11, PDE4DIPP1, ACTBP6, AKAP17A, STK4, RP13-582O9.6, ZFP36L2, CYTL1,
YRDC, MTPN, SERINC3, LMO2, ICAM2, IKZF1, AGGF1, REC8, RP11-545A16.3, RBL2, RESF1, EIF2A, PCGF5, NKX2-3, FLI1, C6orf47, HLA-E, ELF1, POLR2MP1, NCKAP1L, HDAC6, ALOX12, ARHGEF6, KCNA3, CAVIN2,
BTK, MZT2A, NPY4R2, XK, MBNL1, GFI1B, GRB14, ACRBP, PTPRCAP, CXCR2P1, RASA3, NAA80, SERPINB1, TRDV2, INPP4A, SCGB1C2, UMAD1, LRRC8D, ZNF540, GSTA6P, RP11-1280N14.3, DOCK2, RSU1, HCG9P5, TSPAN32,
SCGB1C1, CTB-133G6.1, RPL7AP2, RARRES2P4, SIM1, IGLL3P, MCTS2, RMC1, CARD8, WARS2, RP11-60C6.5, LRRC52, TSC22D3, KIAA0040, HMGN2P28, RP11-712B9.6, ARRB1, SPN, GP1BB, ECEL1P1, PSTPIP2, MAP4K2, GNA15, FPGT, CYP51A1P1,
RASGRP2, DOCK8, DIPK1B, BTF3P5, PTPRC, GP6, HERC3, EGFL7, AQP10, NT5M, CRYGFP, MACROH2A1, TAGLN2, KRT17P1, MPP1, DEF6, USP20, MPIG6B, LRBA, ETS1, TGIF2-RAB5IF, ITGB3, TRBV19, TUBB1, RASSF1,
TMEM71, NAPA, RP11-488L18.4, MPL, CELF2, RP11-54I5.1, KNOP1P2, CYLD, IL10RA, TREML1, NPR3, TAL1, RP11-477E3.2, AL021546.6, TLN1, MAX, AC004967.7, LY6G6E, LRRC63, SDE2, CBFA2T3, HMGN1P3, ARHGAP25, RP3-419C19.3, TMC8,
DCAF15, ANKRD28, SYK, GMPR, TRPV2, RP11-341D18.6, E2F6P4, FAM78A, FERMT3, DAPP1, AC008850.3, AKAP19, COX19, ACAP2, SPOCK3, UBA7, PTP4A2P2, CHST14, CASP8, RAB27B, PIM1, NCOA4, RP11-578F21.9, ICAM3, UBE2FP1,
CCND3, RP11-363H12.1, ABHD13, ZNF575, KIF2A, ITGA4, PDE7A, RPL12P44, CD244, HMGN2P8, HSF1, SLC16A6P1, RCSD1, IL7R, KRT17P2, PEX19, PRKCH, ORAI1, ATP5MC2P3, HSPA8P3, DDX11L10, NFE2, PPBP, KRTAP5-11, RP11-724O16.1,
PTPN18, C11orf21, CTD-2262B20.1, ARHGAP45, TMC6, GDF5, FERP1, NCBP2L, SLC18A2, SH2D4B, GVINP1, ZNF652P1, TXNIP, RGS19, FAM30C, SEPTIN6, MFNG, FBXO7, RASSF5, FOXN3, TCAF2P1, ACER2, FTCDNL1, SELP, TSPYL6,
LDLRAP1, GRK6, MMD, AC006538.4, PTCRA, CASP6, LY6G6F, AMTN, RP11-404P21.9, PDE3B, BEND2, RUFY1, TRPC4AP, LIMS1, PJVK, PF4, ARL15, COX6A1P3, XXBAC-BPG32J3.20, PF4V1, H2AC6, RGS10, MAPKAPK3, CABP5
